Factor: ZFHX2 (zinc finger homeobox 2)
Organism: Homo sapiens
Source: ChIP-Atlas target genes
Method: ChIP-seq peaks within 1 kb of the transcription start site, averaged over public experiments; at most 1,000 genes are listed

Genes ranked by mean peak score (1000):
PPFIBP2 CEP192 HRH2 GGT5 CACNA1C YWHAB LRRC8B NPHS1 EPHB1 PTP4A2 HPSE AGFG2 IL2RB MATR3 NME1-NME2 NME1 CHID1 POLR3G MBLAC2 RASA3 CHRNA7 LCK HEXB SUFU ZCWPW1
MEPCE TSLIG3C ARFGEF2 LYSMD3 SPG21 TMEM91 PHLDB1 GPR158 ERG P3H3 STX4 MICU1 SPECC1 AFTPH RTF2 TMT1B TSHZ2 UAP1 ST6GAL1 C1orf21 RBSN FAM117A NUP188 DOLK INKA2
DDX20 RARG MMUT CENPQ KCTD2 ATP5PD BAG6 DNAJC21 TMEM18 EMX2 PDE1B ZNF557 SLCO4C1 MSRB2 ME1 TNIK FAF1 ERICH6 RNF24 PGBD5 AGPAT3 TMEM161B MINK1 GNPNAT1 CNTROB
PAX2 REM2 GRPEL2 MACIR EOLA1 MARVELD3 POFUT4 CDK17 DLK2 ITPR3 AK3 AIF1L SIRT1 FBRS NAV2 TMEM52 CPN2 SGCG PRKAR1A DBNDD2 FAM86B1 DTNA LOC100421372 HSPA14 CDNF
ZMYM6 STARD4 EXOC6 B3GALNT2 RNF187 TGIF2-RAB5IF TGIF2 TCF4 ORAI1 DPF1 SEMA4F PPFIA3 C19orf73 GUK1 C1QL2 LRFN4 ZNF790 ZNF345 SPRY3 BMI1 CHRNB4 SLC41A2 SNAP29 PI4KA NRG2
VANGL1 OGG1 TMEM39B ATAD2 LOC102724594 U2AF1 CD300A CACTIN NKIRAS2 DNAJC7 BNIP2 PPP1R3F ADCK5 ZNF383 PALD1 ELMO2 CNOT6L TMSB10 PRRC2B G0S2 TRADD FBXL8 AVPI1 DNAH14 GPAM
ZNF423 VEGFA PLD1 TMEM131 CIC CCNI FYN KCNK5 OSBPL1A RPS6KA5 DGLUCY USP27X KCND1 UACA VWA7 LCA5 IGBP1 MAPT DSC3 USP32 CAPN7 ARMH4 ZNF558 PSMC4 MPP1
SNX8 BRD3OS STARD9 UPF2 KCNJ4 ALDH3A2 CNDP2 CLSTN3 NUMBL ODAD1 ACTL6A CAMKK1 SELENOW FRAT2 SDC3 ARRDC2 PRKCI PCSK1 TBC1D30 HMGA1 SGCA LRFN2 YME1L1 NADK2 THAP12
GVQW3 SVOP MYADM COMMD4 DIAPH1 ZNF451 GOLIM4 ZFP14 GPSM1 PANK2 FNDC3A AHNAK RAB43 NKX2-5 CLMN SLC16A2 KCND3 GATA6 ATG101 FBXO17 SNAPC2 MAFF THOC3 CCER2 PLD6
TDRKH SYT7 MUC1 LY6G6D GCLM RC3H2 ANGEL1 TBC1D22A PARD6B TCF3 RAB6B KBTBD7 LOC101928764 PTCH2 RERE QSOX1 DENND4A NRL DCAF11 MRPL55 CREBL2 DCHS1 ADSS1 CYP4F11 CACNB4
MET KMT2E HMGA2 PDZD4 USP11 NHSL3 SLC36A4 HHEX EDC3 HACE1 SLC38A12 NAT9 NIPSNAP1 SACK1B PAK4 NACC1 NPEPPS ERRFI1 EPB41L1 KCNA3 TBC1D5 PCOTH MIPEP FAM3C ATP1A1
TBC1D2B MALT1 LMNA TMEM217 TBC1D22B IQSEC1 RRP1 UBE2Q1 ARHGAP28 CCDC106 UBL4A NDEL1 NR2F2 RUNDC3B TMEM87B DLGAP3 TADA3 ARPC4-TTLL3 ARPC4 TXLNA RLF RPS6KA2 EIF4A1 BAIAP2 GJA3
ITPR1 ZNF529 ZNF382 RNF227 AEBP2 TMEM181 SYDE2 PLEC FBXW11 THRB GJA5 SHISA7 KRAS ARRDC4 DNAJC27 FBXW8 TUBA1A CCNT1 NOL7 PLAUR MAPK15 ETV4 SYT2 HEPACAM CUL1
JRKL CCDC82 ZNF425 ZNF398 RNF145 RIMKLB RAD50 CSRNP2 VSTM2B MARK1 DTD1 FAM174C TXNL4A RBFA RGCC HES1 TPMT KDM1B CCDC59 IDH3A DCAF7 NPAS1 GTF2H4 DDR1 WDR48
SCN11A DHRS13 CCDC91 LARP1 CRTAC1 CAND1 UCKL1 NACAD LMLN DRC9 FAM222B ZNF674 RPL7A MED22 PARS2 SAMD13 FDFT1 PRRT4 CASP9 CYLD PJA1 YBX3 IGDCC4 HSP90B1 ZNF576
PTBP2 IRGQ GANAB MOB3A IZUMO4 PTGES SLC60A1 MEGF8 PJA2 GABPA ATP5PF HLCS ARRB2 RAD52 PWP2 LOC102724159 TFAP2A AK2 CARNMT1 EFHD1 PPME1 MSRB3 C2CD3 KAT6B CRYM
DDAH1 ADAMTS3 NUDT3 CAMK4 ATXN2L DOCK10 ZNF571 ZNF540 KCTD1 ZNF239 FCHSD2 CENPW ACOT2 CCDC42 ATN1 CNIH3 CYB5R3 CADM4 NUP214 ITGA4 MAFB DSE RHOBTB1 RRM2B FAM234A
SNX21 SECISBP2L RSU1 RFX3 LGALS14 POLG TMCC2 ANXA7 RIMS4 ACO1 ZFP69B HS6ST1 LOC101927572 ALKBH6 HOXD1 SLCO2A1 C2orf42 TUSC3 SMIM14 DYRK3 ATP13A3 TNK2 SDC4 TMEM250 ESYT2
SMPD1 ZCCHC3 TAMM41 CAMSAP1 SEC22C NKTR EGLN1 TPT1 ZNF260 TBC1D10C PINX1 NUCB2 FLOT1 BRWD1 ZNF410 ZBTB33 VAT1 PGLS MFN2 RRAGD DRG2 CCDC97 ZNF891 ZNF10 ETS2
SNX33 COL14A1 TC2N PHKA1 DCP1B C10orf67 USP37 FKBP5 CNOT9 ATXN7L2 NCAPH2 LMF2 ITSN1 CRYZL1 HMGN2 ZNF470 PTCH1 STAT6 SLC6A15 NREP NIBAN1 UBA52 MBD1 GTF2IRD2B TNFRSF1A
TLR5 GSPT1 AK4 ORC4 MBD5 ZNF565 ZNF146 NFIB SLC7A1 TPBGL C22orf31 ATP2B1 APC2 CSNK1G2 TSN KNOP1 RUBCN FYTTD1 AP2B1 CXADR HOXB9 FBLN2 STK32C LRRC27 PDP1
PDE4A MAMSTR COQ8B DSTYK STYX ADAR FIGNL1 WDR27 C6orf120 COL5A1 RCN2 RGMB CHRM1 PDHA1 ASCC3 YY1AP1 DAP3 OSBPL2 CLPS SH3RF3 BACH1 ZNF667 LOC389895 ZSCAN20 PRPF4
CDC26 AHCYL1 SVIL HIBADH ATP5PO SH2D4A RPP30 PPIP5K1 NRGN HDDC2 DICER1 SMAD1 KCNK4 IQSEC3 TSC22D4 COQ8A MNT RNF217 DNAJC28 MOB2 KIFC3 GADD45A TICRR LRIG1 ANKRD29
SRCAP LOC730183 ACADM CNNM1 LOC730098 OTUD1 EPB41L3 PRR14 GLYCTK GADD45B ACTL6B MYPOP LENG8 PPP1R11 NDUFB6 AP3D1 NUF2 KCTD9 CDCA2 SCN3B HNRNPUL1 DRC8 DNM1L COXFA4L2 HADHB
HADHA MRPL40 HIRA TIMM17A SIVA1 WDFY2 PRDM12 AP1S1 LFNG ZNF76 EDC4 ATP2B4 POLA1 BSPH1 EEF1A1 MAP6D1 OARD1 NFYA REX1BD ITGB1BP1 CPSF3 EPN2 PRKAR2B TMPO GXYLT1
TRIM9 CDC42EP5 LUZP1 NECAB2 CASP2 BATF3 LBH TMEM184B IREB2 GM2A GNAQ PAK1 RAPGEF6 GPR37 ZNF652 SLC35B3 KDM1A RTTN NEIL2 HEXIM1 FUS PRDM5 TPM4 KCTD15 HIC1
ARFGAP2 TFAM PPM1D CASC3 DHCR7 MANF DDI2 CPLANE2 ZFP62 AKAP11 KAT7 CRELD1 B3GNT4 SYNE3 AATF SPATA24 SNX11 SEC63 PIK3AP1 ISCA1 PSMD8 CRTC1 TIGD1 EIF4E2 DDX59
SCN5A ENTPD6 SPRY2 KRCC1 ARF3 TEDC1 GPR137 NOVA2 PCBP2 ARHGEF10 SPATA2L FAN1 R3HDM2 C21orf91 AMN1 ZFHX2 PIM1 PRR7 ZNF8 USP4 ICE1 YTHDF2 NHSL1 NF1 ELAPOR1
CFAP276 SLC25A37 ZFAND4 SLF2 PKMYT1 LYPD5 CREBRF SYNCRIP DPY19L2 PKM FOXD3 SERTAD2 MSLN LRRC3 FBH1 ANKRD16 GTF2E2 ITGB2 GFI1 CDK4 VTN SARM1 ZFP69 MTMR7 CEP63
ANAPC13 SLC2A1 APRT AMD1 METTL16 ARPC3 GPN3 FAM216A ZNF292 FGF1 GAN EMD SLC37A4 PPP4R3A KDM3A TOMM70 PAPSS1 LNP1 DDX50 CEP131 SKAP2 PAGR1 PEF1 STS PUDP
MOXD1 DCXR TSHZ3 LRRC37A3 GLO1 PNPLA8 KCNJ6 SERTAD1 GTPBP10 N4BP3 MPRIP DVL2 CCDC57 PNCK LGR6 SLFN11 DYNLT2 ERMARD PVALB LONRF2 B3GAT2 PPM1E OLFM2 NUP107 INTS4
PGM2 SLC25A32 DCAF13 NDFIP2 TIAM1 CITED1 EGR2 SPATA9 RHOBTB3 CC2D1B SPAG9 ZNF148 SLC16A9 SDHAF1 SLC11A2 CDX2 ZMYND12 PPCS LRRK2 CCDC30 SH3GL3 RBFOX2 SLC4A2 HECTD2 SLC25A42
CATSPERG ACTN4 SNX22 SPN PTGER2 TMEM164 CNOT2 NCDN KIAA0319L PRR19 PAFAH1B3 P4HTM ZBTB17 TRIM21 SMARCD3 CHMP4B SYNGR4 SLC2A12 MALSU1 SYNPO NPM3 CNOT3 WDR44 LOXHD1 CORO1C
RBKS HOMEZ BABAM2 RYR3 FRMD3 COL5A3 ANKRD24 SHLD2 GLUD1 MMP16 SEH1L SHMT2 FRMD4A RAVER1 CATSPERE MTFR1L CZIB HOXD8 HMGCR TMEM263 POLE4 FAM89A ZNF687 RTN4R EPHX1
PPP1R1B ZC3H15 CFAP298-TCP10L CFAP298 ZNF285 TRAPPC9 CCDC34 ZNF697 AGTRAP SUPT3H GLRX2 NDRG2 CLTC ACCS DYRK1B TCF25 CERCAM SCO2 TMEM44 ST3GAL5 S100A10 PRUNE2 PKIA HELZ SLC75A1
GMPR TRDMT1 MAP3K20 LRP6 ADAM15 RGS7 TXLNB NFIX FBXO4 ZNF181 RGS3 CDS1 C8orf58 ALMS1 PEMT ARAP3 CPNE5 PAF1 WWTR1 COA6 ABHD12 PRRX2 PDCD11 ATP5MK TMPRSS9
SPG7 ZNF133 C19orf53 TIMM8A RAB23 BLOC1S2 ACAD9 SLC9D1 DCUN1D2 RUMY1 MGAT4B ASMT SEPTIN11 TARDBP COLEC12 PALS2 ASH1L SEMA4B CIZ1 PTPN4 MGAT5 SRRD HPS4 INSIG2 COL1A1
CARM1 RNF19A SNCAIP HSD17B4 ZBTB16 TBC1D13 CNTRL C5 ARPC2 DCLK1 FAM241B RPAP3 NYAP1 IPO11 STAT1 RAB36 POLD1 ANP32E SYNJ1 ETV3 DGKH MCOLN3 MFGE8 NOLC1 ADGRL2
UBE2B CDKL3 BICDL1 CCNA1 NTAN1 KCNAB2 RMND5B PLD3 C19orf47 SNRPA SHTN1 ACTMAP ZC3H14 SSBP1 ZNF3 MARCHF10 DBX2 AGAP2 WNT7A KCTD5 SEZ6L2 GNS ASPHD1 ZNF584 MLF1
TUBB4B SPATS2L STX18 BTN3A2 ARL6IP4 FOXG1 ADGRG1 RAB8A PPP2R5A RNF121 LOC100133315 CRIP2 ADD3 TIMP1 ALOX5 ZSCAN5A ABCD3 PIP4K2A SSBP2 TSGA10 C2orf15 HOOK1 NEDD4L SMAD4 PHIP
